GO term: acetyl-CoA biosynthetic process
Species: Danio rerio
Database: Gene Ontology annotations
Description: The chemical reactions and pathways resulting in the formation of acetyl-CoA, a derivative of coenzyme A in which the sulfhydryl group is acetylated.
Identifier: GO:0006085
Synonyms: acetyl-CoA anabolism; acetyl-CoA biosynthesis; acetyl-CoA formation; acetyl-CoA synthesis
Parent terms: is a acetyl-CoA metabolic process; is a acyl-CoA biosynthetic process
Child terms with annotated genes: pyruvate decarboxylation to acetyl-CoA (3)
Aspect: biological process
Evidence codes: IBA biological aspect of ancestor; IEA electronic annotation

Genes annotated directly (5):
- acss1 (acyl-CoA synthetase short chain family member 1): involved in, IEA; IBA
- aclya (ATP citrate lyase a): involved in, IEA
- aclyb (ATP citrate lyase b): involved in, IEA; IBA
- acss2 (acyl-CoA synthetase short chain family member 2): involved in, IBA
- acss2l (acyl-CoA synthetase short chain family member 2 like): involved in, IEA; IBA

Further genes annotated to more specific terms (3):
pdha1a, pdha1b, pdhx
